Organism: Homo sapiens
Source: Enrichr library Rare Diseases GeneRIF Gene Lists
Set type: genes associated with a disease
Resource: https://www.ncbi.nlm.nih.gov/gene/about-generif

Genes (11):
- ARHGAP31 (Rho GTPase activating protein 31)
- DLL4 (delta like canonical Notch ligand 4)
- DOCK6 (dedicator of cytokinesis 6)
- EOGT (EGF domain specific O-linked N-acetylglucosamine transferase)
- LMBR1 (limb development membrane protein 1)
- NOTCH1 (notch receptor 1)
- RAC1 (Rac family small GTPase 1)
- RBPJ (recombination signal binding protein for immunoglobulin kappa J region)
- TBX3 (T-box transcription factor 3)
- TBX5 (T-box transcription factor 5)
- UGT1A1 (UDP glucuronosyltransferase family 1 member A1)

Gene list: Adams Oliver syndrome
